GO term: 2-methoxy-6-polyprenyl-1,4-benzoquinol methyltransferase activity
Species: Aspergillus nidulans FGSC A4
Database: Gene Ontology annotations
Description: Catalysis of the reaction: a 2-methoxy-6-all-trans-polyprenyl-1,4-benzoquinol + S-adenosyl-L-methionine = a 6-methoxy-3-methyl-2-all-trans-polyprenyl-1,4-benzoquinol + S-adenosyl-L-homocysteine + H+.
Identifier: GO:0008425
Synonyms: 2-polyprenyl-6-methoxy-1,4-benzoquinone methylase activity; 2-polyprenyl-6-methoxy-1,4-benzoquinone methyltransferase activity; coenzyme Q biosynthesis methyltransferase activity; coenzyme Q biosynthetic process methyltransferase activity
Parent terms: is a C-methyltransferase activity
Aspect: molecular function
Evidence codes: IBA biological aspect of ancestor; IEA electronic annotation

Genes annotated directly (1):
- ANIA_01743 (2-hexaprenyl-6-methoxy-1,4-benzoquinone methyltransferase): enables, IBA; IEA
